# nom (numerous disordered muscles)

Organism: Drosophila melanogaster
Source: TFLink, small- and large-scale evidence

Targets (60):
AhcyL2, alc, Ank2, Ank2-RH, bys, CG12075, CG12974, CG13204, CG13585, CG15390, CG32017, CG32377-RA, CG32772, CG34339-RB, CG34352-RA, CG3609, CG43113, CG43658, CG43783, CG44286, CG5966, CG6983, CG7789, CG7841, CG7943,
CG8788, CLIP-190, Diap1, Eip93F, Etfb, GNBP3, GstT4, Gug, hdly, Ir60e, Kif3C, l(2)k09913, l(3)73Ah, mgl, Miro, Mybbp1A, NFAT, orb2, Pepck2, ph-d, ph-d-RB, Ptpmeg2, puc, pzg, Rad23,
RpL32, RpL36, RpS3A, RpS6, SCaMC, spz3, Strip, wech, Z600, zfh2
